Set: FCERI Mediated MAPK Activation R-HSA-2871796
Species: Homo sapiens
Database: Enrichr library Reactome 2022
Set type: genes taking part in a curated pathway
Resource: https://reactome.org/download-data

Genes (29):
FOS, GRAP2, GRB2, HRAS, IGLL5, JUN, LCP2, LYN, MAP2K4, MAP2K7, MAP3K1, MAPK1, MAPK10, MAPK3, MAPK8, MAPK9, NRAS, PKN1, PKN2, PLCG1, PLCG2, RNASE1, SHC1, SOS1, SPNS1,
SYK, VAV1, VAV2, VAV3
